microRNA set: positive regulation of DNA demethylation
Species: Homo sapiens
Database: miEAA, miRPathDB GO Biological process mature

microRNAs (1):
- hsa-miR-26a-5p
